JHH-1
Homo sapiens, Harmonizome dataset COSMIC Cell Line Gene Mutation Profiles

cell line derived from liver (Cancer Cell Line Encyclopedia)

Set type: cell line
Association: gene-cell line associations by mutation of gene in cell line
Measurement: gene mutation by data aggregation

Genes (672):
NPSR1, TBPL2, PCGF3, LRRK2, TNR, CCDC137, PDZD7, ARFGEF2, CMTR1, SEMA5A, ALPK1, PGAP2, ZNF638, ZFHX4, TMEM79, CCDC85C, B3GAT3, GINS4, LENG8, EFCC1, SAMD14, VASN, ESPN, KIF5C, NEU2,
NUP155, EGFLAM, NLRP2, CGNL1, CUBN, EGR2, ARHGEF11, BTAF1, DIDO1, FER1L6, DNAH11, ANO3, SEC16B, TFPI, DNAH10, SLC29A1, CRYBA2, TRIM38, SIPA1L2, TRIM27, THBS1, RBPMS, MDN1, GUCY1A2, ID1,
DOP1B, EEA1, VWA1, ALMS1, RSPH6A, PTDSS2, OAF, MAP1B, ABCC8, GAK, KIR2DL1, CRYBG2, SSTR3, CNTNAP2, FGG, HRH4, ITGB1, EP300, LHX4, MYLK, ZYG11A, PIWIL3, OR51H1, ZNF700, APOB,
IGSF10, TTBK2, SCIN, ZNF619, CELF1, SMCHD1, WASHC5, TET2, SCAMP2, RAD52, VSIG1, CEP290, GSDMA, TTC24, TGFBR1, WDFY4, FES, ENTREP1, CREB3L2, ITSN1, OSBPL5, LINC00336, CFAP46, VWF, SLC6A5,
HEATR1, ANKRD1, KIF26B, CEACAM3, ZNF418, PRDM6, SLCO6A1, GLMN, PMEL, ETNPPL, DUSP22, AP2M1, DNAH6, HIRIP3, MBNL2, SIRT3, FCMR, BTBD7, PCDH1, A1BG, OR4A15, PKD1, SRCAP, PRKD1, IRX6,
CATSPERG, SPDL1, BRIP1, CMAHP, TMEM240, NDRG4, FAP, KRTAP5-2, KDM8, GAS7, CYP26B1, CPZ, PABPC1L, LRBA, PCDHGB6, ABCA7, QSOX1, ELOA2, RXFP2, OR2T33, HSPG2, PKP4, B4GALT6, CIITA, QSER1,
DSCAML1, STK39, SPHK2, PCDH9, VTN, ST3GAL2, SMC1B, RYR2, RELL2, GFRA1, SORBS3, FSD2, NFAT5, RABGAP1L, CD226, VWA5B2, DOCK8, ESRP1, PKHD1, TYW3, AGBL5, SLC2A3, XKR4, ZNF8, CDC5L,
ID2, CLDND2, NEK11, MYO5C, USP21, BBS9, KHDRBS2, WDR87, CCNL2, SYCP3, RYR3, KRTAP10-7, SKIC2, CPNE9, MAPK8IP3, MAPKAPK3, TNFRSF13B, CASP8AP2, NOTUM, STAT2, ZNF253, DHCR7, MUC5AC, NBPF14, PKD1L3,
NT5E, CAPS2, SPINT3, COL6A2, GPRC5A, DDX11, CCNF, MDM4, FAT1, MTNR1B, CDH9, AMOTL1, CMKLR1, RNF207, CCDC121, SPHKAP, CEACAM7, FYCO1, PLA2G4A, CREBBP, EPHA6, SZT2, SGTA, RALGAPB, MROH2B,
SPAG17, TLE4, CLIP1, SHOC2, KMT2C, MTHFR, ALOX15B, ESF1, CGN, ZCCHC8, PLPP2, FYB1, LONRF2, HOPX, OR14A2, PARP15, ABCB1, MXRA5, STAM2, BTN2A1, CDH3, COMMD5, POLG, RABGGTA, RRM1,
LHFPL2, ABCA5, TRAPPC12, SUPV3L1, ARL14, SHROOM1, MAP3K10, PGAP6, MAP3K4, SLC25A23, CDC40, SDK1, REV3L, FHOD3, ANKRD13D, HOOK2, ARHGAP40, IGSF3, ADCY5, WNT3A, C2CD3, RBM23, RBM12B, EPG5, NOC2L,
SFRP5, SEC14L5, PLEKHA5, CPNE2, CCDC89, PTP4A2, ANKRD53, ACACB, TBC1D24, OVGP1, SUCLG2, RBM6, OIP5, ST8SIA6, TAF1, FARP2, KLHL15, PLPP1, ADGRL2, CLP1, TMPRSS11B, ADAMTS15, CELSR3, ITGA3, GPRC5D,
CACNA1G, ADCY7, CPT2, SLC9A9, NEK4, CREB3L4, XPC, ANAPC5, ADAM9, DMD, MTARC1, TYW1, ACSL6, PEX6, FLG, CACNA1I, GAPDH, HLA-DRB1, PCSK5, CD55, SORCS3, MKRN3, GRM3, UPF3A, SSX2IP,
EYA1, MUC2, SLC32A1, THSD7A, TTN, UNC5D, GADL1, DNAH8, EDEM2, LRP1, ARHGAP11A, ATG4B, HLA-C, SP7, MUC5B, MFAP3L, SAMD12, POLR2I, KNL1, ROBO2, FHIP2A, TCAF2, NRP2, ADGRV1, DCBLD1,
LINC00207, OASL, CALHM2, TUBGCP6, OR2T3, PCDH8, EPS8L1, PCBP4, CNTROB, EID1, CLCA2, UNC79, DENND2C, ADAM7, CLUH, PSG8, CCDC144A, UNC5B, PAPSS2, HS3ST6, MUC16, PEX12, PIK3C2G, NUP93, XKR3,
EHD4, LRRFIP2, GMPPB, ASAP2, NRG3, NOTCH2NLA, AMY2A, TINAG, MEF2B, ZNF492, ANO2, PPP1R21, CPOX, AKAP3, ADGRB3, PSG11, COBLL1, ATP12A, RERE, SEC14L3, SMARCC1, TNRC6A, RRP12, KIAA0930, FRG1,
DYRK4, LRRC37A3, MSMO1, ANO7, TVP23C, ZNF808, PKHD1L1, KDM3B, CEACAM5, EPHB2, FUT9, PSMD3, KRT6C, CARMIL1, PLA2G4D, ZNF606, SCEL, HDAC4, UBN1, PIGZ, GTSF1, OR51S1, DDX6, LRRC36, NIBAN1,
TBC1D8, ADAM33, FRG1BP, CCNG2, URAD, DST, GEMIN5, SAMD11, IGFLR1, MTG2, IRF2BPL, PRAME, NHSL3, POLR1A, ANGEL1, OTUD4, BRMS1, NLRC3, PLXNB1, LARP7, SLC5A2, MBOAT1, RPUSD1, HAS3, ZNF552,
ZNF502, POU6F2, MLLT6, SLC35H1, IGSF9, LRRC8E, CLCNKB, CASP1, RETSAT, SEMA3E, ULK3, NOTCH1, EPHA8, APOBEC3D, PROKR2, MAP3K12, NUP210L, NPHS2, IFT122, PARM1, SLC12A3, NLRP9, MYO1G, EPS8, CACNA2D1,
LRTM2, BAHCC1, AKAP11, INTS8, CCDC144BP, KIRREL2, HCLS1, LMF1, MRPL12, RBM39, MYH8, GLI1, PDE4DIP, CMTM4, GIGYF2, DNAH3, RGL3, TBC1D31, PLEC, FOXO3, HK1, FGD5, ESD, ACTL8, CARF,
SYNGAP1, LDLRAD3, TRAPPC10, ARHGEF40, SARDH, LENG1, ZNF223, HECW2, BEND3, RGS8, TRIP12, ATP1A2, INTS10, RASL12, CCN5, PCDHGA4, CACNA1C, PPFIA3, ADCY2, CRISPLD2, DOCK9, NPAT, DEFB132, GABRB3, KIR3DL2,
STK38L, ADCY8, AHNAK2, ADAMTS14, ZNF112, ASPM, LRRC46, KLRF1, RHPN2, MAP4, HRNR, ROS1, TRIM32, LYPD2, ELAVL3, FRMPD2, OR2T1, SLC15A3, ZBTB4, NUP210, XPO6, CDK13, CNTNAP4, NABP2, ZNF831,
AARS1, OR4C3, RNF19A, STIM2, FBN3, UBA3, TTC39A, PALM, CTDP1, LAMP2, TRIM17, TIFAB, WRN, PCNX3, CHML, ATP6V1B2, ICA1, SSR3, COL13A1, IRAG1, OR5H14, CPAP, GRM8, GJC3, MANEAL,
SEC23IP, CRABP2, PRKD3, ZNF107, SAMD1, ZBTB3, UNC13C, SRGAP3, RAB3A, RUFY3, TAOK3, GPR61, ABCC11, COX7B2, NIF3L1, RANBP10, TGIF1, MAN2A1, SBK1, AUTS2, ZNF10, FSCN3, ZFHX2, ZNF827, KLRC4,
HBB, SGSM1, CEMIP, TP53I13, USP41P, TMEM71, ZFYVE26, FERD3L, ANAPC4, CTTNBP2, PCDHGC5, COPB2, MAPK12, PRB1, ZNF681, TRIM39, KIRREL3, EIF2AK4, CHI3L1, LRP5, LAMA1, GPCPD1, DOCK4, RPL13, LIMCH1,
PRB3, ZNF154, WIPF3, CHRNE, ANK3, TBC1D12, TTLL3, BOD1L1, FRG2C, FERMT1, XIRP2, CLASP1, CPSF1, PHC3, GEMIN4, SYCE1, STARD3NL, CCDC66, MAD1L1, FHAD1, ARAP3, ABCC9, AMPD1, VIT, GPR75,
KRT4, BORCS8-MEF2B, MKRN1, INHBA, MEGF8, UGT2B7, RTN4R, LDHAL6B, KLK10, OXR1, HPD, FRMD5, PRKG2, ALAS2, OR13F1, SMC4, PRKACB, SNCAIP, TNFAIP6, ANK1, MFSD11, UGT1A9
